GO term: threonine synthase activity
Species: Arabidopsis thaliana
Database: Gene Ontology annotations
Description: Catalysis of the reaction: O-phospho-L-homoserine + H2O = L-threonine + phosphate.
Identifier: GO:0004795
Parent terms: is a carbon-oxygen lyase activity, acting on phosphates
Aspect: molecular function
Evidence codes: EXP inferred from experiment; IBA biological aspect of ancestor; IEA electronic annotation

Genes annotated directly (2):
- AT1G72810 (Pyridoxal-5'-phosphate-dependent enzyme family protein): enables, IEA; IBA
- MTO2 (Pyridoxal-5'-phosphate-dependent enzyme family protein): enables, EXP PMID:10429206; IEA; IBA
